# FOXM1

Organism: Homo sapiens
Source: miEAA, miRTarBase mature

microRNAs (14):
hsa-miR-149-5p, hsa-miR-134-5p, hsa-miR-186-5p, hsa-miR-194-5p, hsa-miR-320a-3p, hsa-miR-671-5p, hsa-miR-370-3p, hsa-miR-23a-3p, hsa-miR-216b-5p, hsa-miR-24-1-5p, hsa-miR-630, hsa-miR-26b-5p, hsa-miR-204-5p, hsa-miR-509-3-5p
